Organism: Homo sapiens
Source: Harmonizome dataset NURSA Protein Complexes
Set type: protein complex
Association: protein-protein complex associations by identification of protein in complex recovered using IP-MS
Measurement: protein complex by immuno-precipitation followed by mass spectrometry

Genes (33):
IPO11 BRD3 FLNA CLTC TUBB6 HNRNPU TUBA3E FCRL2 TUBB TUBB2A UBQLN1 DCD HSPA1B LCN1 SEC31A FCHO2 HSPA8 HSPA6 DARS1 UBQLN4 PRB3 LMNA EPS15 ACTG2 DLST
DSG1 LYZ PCBP2 HSPA2 DNM3 SEC13 DNM2 TUBB4B

Set: EPI-1786-1 (INPP5D)
